Organism: Homo sapiens
Source: Harmonizome dataset HMDB Metabolites of Enzymes
Set type: metabolite
Association: protein-metabolite associations by manual literature curation
Measurement: association by literature curation

Genes (34):
- PNLIPRP1 (pancreatic lipase related protein 1)
- LIPE (lipase E, hormone sensitive type)
- DGAT2 (diacylglycerol O-acyltransferase 2)
- MOGAT1 (monoacylglycerol O-acyltransferase 1)
- LIPC (lipase C, hepatic type)
- APOA1 (apolipoprotein A1)
- CPT2 (carnitine palmitoyltransferase 2)
- LIPF (lipase F, gastric type)
- LPL (lipoprotein lipase)
- PNLIPRP2 (pancreatic lipase related protein 2 (gene/pseudogene))
- CETP (cholesteryl ester transfer protein)
- LIPA (lipase A, lysosomal acid type)
- PNLIP (pancreatic lipase)
- CPT1B (carnitine palmitoyltransferase 1B)
- MOGAT3 (monoacylglycerol O-acyltransferase 3)
- CEL (carboxyl ester lipase)
- PNPLA3 (patatin like domain 3, 1-acylglycerol-3-phosphate O-acyltransferase)
- PNPLA4 (patatin like domain 4, phospholipase and triacylglycerol lipase)
- APOB (apolipoprotein B)
- SLC27A1 (solute carrier family 27 member 1)
- CPT1A (carnitine palmitoyltransferase 1A)
- PLB1 (phospholipase B1)
- APOA4 (apolipoprotein A4)
- APOA5 (apolipoprotein A5)
- APOE (apolipoprotein E)
- MOGAT2 (monoacylglycerol O-acyltransferase 2)
- LIPG (lipase G, endothelial type)
- APOC3 (apolipoprotein C3)
- DGAT1 (diacylglycerol O-acyltransferase 1)
- P4HB (prolyl 4-hydroxylase subunit beta)
- MGLL (monoglyceride lipase)
- CD36 (CD36 molecule (CD36 blood group))
- CES1 (carboxylesterase 1)
- MTTP (microsomal triglyceride transfer protein)

Gene list: TG(20:2n6/14:1(9Z)/22:4(7Z,10Z,13Z,16Z))
Link: http://www.hmdb.ca/metabolites/HMDB53359
